# Sulfur Amino Acid biosynthesis WP7

Organism: Saccharomyces cerevisiae
Source: YeastEnrichr library WikiPathways 2018
Set type: genes taking part in a curated pathway

Genes (14):
- STR2 (cystathionine gamma-synthase)
- MET3 (sulfate adenylyltransferase)
- SAM2 (methionine adenosyltransferase SAM2)
- CYS4 (cystathionine beta-synthase CYS4)
- CYS3 (cystathionine gamma-lyase CYS3)
- STR3 (cystathionine beta-lyase STR3)
- MET17 (bifunctional cysteine synthase/O-acetylhomoserine aminocarboxypropyltransferase MET17)
- MET5 (sulfite reductase (NADPH) subunit beta)
- SAM1 (methionine adenosyltransferase SAM1)
- MET10 (sulfite reductase subunit alpha)
- MET14 (adenylyl-sulfate kinase)
- MET16 (phosphoadenylyl-sulfate reductase (thioredoxin))
- MET6 (5-methyltetrahydropteroyltriglutamate-homocysteine S-methyltransferase)
- MET2 (homoserine O-acetyltransferase)
